# mmu-miR-3060

Organism: Mus musculus
Source: Enrichr library TargetScan microRNA 2017
Set type: predicted targets of a microRNA
Resource: http://www.targetscan.org/

Genes (1668):
Aacs, Aak1, Aass, ABCA10, Abca3, Abca6, Abhd13, Abitram, Abl2, Ablim3, Abtb2, Acaa1a, Acaca, Acad10, Acad9, Acin1, Acsf3, Actbl2, Acvr2b, Adam17, Adam19, Adam22, Adamts10, Adamts16, Adamts17,
Adamts3, Adamts4, Adamts6, Adamts9, Adcy1, Add2, Adgra1, Adgra3, Adgrl3, Adipor1, Ado, Adpgk, Afap1, Afap1l1, Aff1, Aff2, Aff4, Aftph, Agbl1, Agbl4, Agfg2, Ago1, Agpat3, Agps, Agtr1a,
Ahnak, Aif1l, Ak4, Akain1, Akap5, Akap6, Akt3, Aldh1a2, Alg10, Alg12, Alg3, Alg5, Alpk3, Ambra1, Amdhd1, Amer1, Amer3, Amigo3, Ammecr1, Ammecr1l, Ampd2, Anapc11, Ank, Ank3, Ankfy1,
Ankib1, Ankle2, Ankrd31, Ankrd33b, Ankrd45, Ankrd46, Ankrd6, Anks6, Ano3, Anp32a, Aoc3, Ap3m2, Apba1, Apc, Api5, Aplp2, Apmap, Aqp3, Arap2, Arf5, Arf6, Arfgef2, Arfip2, Arhgap24, Arhgap26,
Arhgap31, Arhgef1, Arhgef11, Arhgef12, Arhgef26, Arhgef6, Arid3a, Arid3b, Arid4a, Arid5a, Arl1, Arl11, Arl8b, Armc1, Armcx3, Arnt2, Arrdc4, Asap1, Asb1, Asb10, Asb14, Asb6, Aspa, Asph, Astn1,
Asxl2, Atat1, Atf7, Atl2, Atm, Atp10b, Atp13a3, Atp1b2, Atp1b4, Atp2b3, ATP5J2-PTCD1, Atp6v1c1, Atp7b, Atp8a1, Atrn, Atxn3, Atxn7l3, Atxn7l3b, Axl, Bach2, Bag1, BAGE, Banp, Baz1b, Bbx,
Bcap29, Bcat1, Bcl11b, Bcl2l2, Bcl6b, Bclaf1, Bdh1, Becn1, Bend4, Bet1l, Bhlhe22, Bicdl1, Blnk, Bmf, Bmi1, Bmp5, Bmpr2, BOD1L1, Borcs5, Bpnt2, Bptf, Brwd3, C10ORF111, C10ORF55, C10ORF88,
C11ORF63, C14ORF28, C16ORF46, C16ORF52, C16ORF72, C18ORF25, C18ORF54, C19ORF12, C1ORF115, C1ORF116, C1ORF21, C1ORF226, C21ORF91, C2cd2, C3ORF58, C4ORF46, C5ORF51, C6ORF58, C6ORF62, C7, Cab39l, Cabp5, Cabp7, Cacna1d, Cacna1e,
Cacna1h, Cacul1, Cadm2, Cadm3, Caln1, Camk2b, Camk2d, Cand1, Canx, Capn5, Carm1, Cars1, Ca3, Cbx2, Ccar2, Ccdc127, Ccdc134, Ccdc141, Ccdc149, Ccdc28b, Ccdc47, Ccdc50, Ccdc7a, Ccdc85a, Ccl22, Ccndbp1,
Ccne1, Ccng1, Ccng2, Ccnj, Ccny, Ccpg1, Cd151, Cd207, Cd28, Cd300lg, Cd47, Cd69, Cd80, Cd96, Cdc42, Cdc42bpa, Cdc50a, Cdh22, Cdip1, Cdk19, Cdk5r1, Cdnf, Cdrt4, Celf2, Celsr1,
Celsr3, Cenpk, Cenpq, Cep164, Cep20, Cep44, Cep57, Cep57l1, Cep72, Cep97, Cers2, Cert1, Cfap263, Cfi, Cggbp1, Chaf1b, Chd1, Chek1, Chid1, Chmp7, Chrnb2, Chrng, Chtop, Clcn4, Clcn5,
Cldn19, Cldn2, Cldn4, Clec4a2, Clic4, Clmn, Cln5, Cluh, Cmpk1, Cmtm4, Cnih3, Cnnm3, Cnnm4, Cnot6l, Cnot7, Cnpy4, Cntn2, Cntn3, Cntnap1, Cntnap2, Coa5, Cobl, Cog3, Cog4, Col16a1,
Col18a1, Col19a1, Col22a1, Col4a4, Col4a5, Col5a1, Col5a2, Col6a6, Col9a1, Colgalt1, COMMD3-BMI1, Copg2, Coro2a, Cpped1, Cpsf2, Cpt1a, Cpxm2, Creb1, Creb5, Crebzf, Creg2, Crhr2, Crim1, Crispld1, Crispld2,
Crkl, Crnkl1, Crppa, Csmd1, Csnk1g1, Csnk2a1, Cspp1, Csrnp3, Cstf2t, CT45A5, CT45A6, Ctcfl, Ctdsp2, Ctnnal1, Ctnnbip1, Ctr9, Cul1, Cux1, Cwf19l1, Cxcl11, Cxcl14, Cxcr1, CXORF40B, CXORF56, Cyb5rl,
Cybb, Cybrd1, Cyfip2, Cyld, CYP2C8, CYP2C9, Cyp7a1, Cys1, D130043K22Rik, D5Ertd579e, Daam2, Daw1, Dcaf1, Dcaf10, Dcaf17, Dclk3, Dcp2, Dcun1d4, Dcun1d5, Dcx, Ddx19a, Def8, Degs2, Dennd10, Dennd1b,
Derl1, Desi2, Dgcr8, Dhcr24, Dhfr, Dhrs4, DHRS4L1, DHRS4L2, Dhtkd1, Dhx35, Dido1, Dio2, Dipk1c, Diras2, Dixdc1, Dlec1, Dlg1, Dmd, Dmwd, Dnajb4, Dnajc15, Dnajc24, Dnajc25, Dnajc5, Dnajc5g,
Dnase2a, Dnm3, Dock3, Dock5, Dock9, Dok6, Dpy19l1, Dpysl5, Dr1, Draxin, Drd1, Drd2, Dsg2, Dtwd2, Dtx4, Duox2, Dync1li1, Dyrk2, E2f7, Eda, Edem3, Ednrb, Eea1, Eef2k, Efnb2,
Eftud2, Egf, Egflam, Ehmt1, Eid1, Eif4g2, Eif5, Eif5a2, Elavl2, Elf2, Elk4, Ell2, Eloa, Elovl3, Elovl5, Elovl7, Eme1, Emp2, En1, Endod1, Enpep, Entpd6, Entrep2, Eomes, Epas1, Hlf,
Epb41l4b, Epb41l5, Epc1, Epha10, Epm2aip1, Epn3, EPPIN-WFDC6, Epx, Erbb4, Erbin, Ercc4, Ereg, Erg, Ergic1, Erlin1, Espnl, Esr1, Esrrg, Esyt1, Esyt2, Esyt3, Etnk1, Ets2, Etv1, Etv5,
Etv6, Evi2a, Evi5, Exd2, Exosc1, Ext1, Eya4, F13a1, F2r, Fam110b, Fam120c, Fam124b, Fam13a, Fam161a, Fam163a, Fam167a, Fam171a1, Fam174a, FAM180B, Fam20a, Fam219b, Fam43a, Fam53c, Fam81a, Fancm,
Faxc, Fbn1, Fbxl3, Fbxl7, Fbxo17, Fbxo28, Fbxo3, Fbxo31, Fbxo32, Fbxo33, Fbxo45, Fbxw2, Fbxw4, Fgd4, Fgd6, Fgf1, Fgf11, Fgf2, Fgf9, Fgfr1, Fgfr3, Fhdc1, Fjx1, Fkbp1a, Flrt2,
Flt1, Fmn1, Fmnl2, Fmnl3, Fndc3a, Fndc3b, Fosb, Foxa3, Foxe1, Foxj2, Fra10ac1, Frat1, Frem2, Frmpd4, Fstl4, Fstl5, Fut9, Fxr1, Fyco1, Fzd4, Fzd6, Gab2, Gabra1, Gabrb2, Gabrg1,
Galnt13, Galnt15, Galnt7, Galnt9, Gan, Gar1, Garin1b, Gas2, Gas7, Gata2, Gatad2b, Gatd1, Gcat, Gcc2, Gcfc2, Gcsam, Gdpd4, Gfap, Gfer, Gfi1b, Gfod1, Gfod2, Ggcx, Ghr, Gid8,
Gk5, Gli3, Glis2, Glp1r, Glra2, Glrx, Gls, Gmpr, Gna13, Gnat1, Gng3, Gnpda1, Gns, Golga4, Golph3, Golt1b, Gorasp1, Gorasp2, Got1, Gpank1, Gpc6, Gper1, Gpm6b, Gpr173, Gpr180,
Gpr37, Gpr68, Gpr82, Gprc5b, Gpsm1, Gpx7, Gramd4, Grem1, Grik1, Grik3, Grk3, Grm1, Grm5, Gspt1, Gss, Gstcd, Gstm2, Gtf2h5, Gucy2c, H3f3b, Hace1, Hapln1, Hapln3, Hapln4, Hars2,
Hba-x, Hcfc1, Hcrtr2, Hdac9, Heca, Heg1, Herpud1, Hes2, Hes6, Hexb, Hexim1, Hic2, Hif1an, Hint3, Hip1, Hlcs, Hmgb3, Hnf1a, Hnf4a, Hnrnpa0, Hnrnpd, Hnrnpdl, Cpd, Hoxc4, Hoxc8,
Hoxd1, Hpcal4, Hpse, Hpse2, Hs3st4, Hsp90b1, Hspa4l, Htr3a, Htra1, Hycc2, Hydin, Icosl, Id2, Idi1, Ids, Ifi30, Igf1, Igfbp5, Igfn1, Igsf3, Ikzf1, Ikzf2, Il10, Il17a, Il1r1,
Il1rap, Il1rn, Il24, IL26, Il31ra, Il33, Il7, Ildr2, Impa1, Ina, Inf2, Ing3, Inpp4a, Insr, Ints6l, Ip6k2, Ippk, Iqch, Ireb2, Irf2, Irf4, Irf6, Irs1, Itfg2, Itga2,
Itgax, Itgb3, Itgb8, Itih5, Itpkb, Itprid2, Ivd, Jade1, Jade3, Jam3, Jdp2, Jmjd1c, Jmjd7, Jmy, Jup, Kank2, Kat2b, Kbtbd7, Kcna6, Kcnc4, Kcne4, Kcnip2, Kcnj1, Kcnj14, Kcnk10,
Kcnk3, Kcnma1, Kcnq5, Kcnv1, Kctd11, Kctd15, Kctd21, Kdg4, Kdm2b, Kdr, KIAA0408, Kif13b, Kif1c, Kif21a, Kif21b, Kif3a, Kif3c, Klf12, Klf3, Klf5, Klhdc1, Klhl1, Klhl26, Klhl3, Kmo,
Kpna4, Krr1, Krt35, Krtap17-1, Ky, Lacc1, Lactb2, Lamc2, Lancl1, Larp4, Larp4b, Lats2, Lclat1, Ldlrad4, Ldlrap1, Leng8, Lep, Leprotl1, Letm1, Lfng, Lgals8, Lgalsl, Lhfpl3, Lhx6, Lhx9,
Lif, Lifr, Limd1, LINC00598, Lix1, Lman1, Lmo4, Lpar5, Lpcat2, Lpp, Lrch1, Lrch4, Lrp2bp, Lrp6, Lrrc40, Lrrc51, Lrrc55, Lrrc74a, Lrrc8b, Lrrk2, Lrrtm3, Lsm14a, Luc7l2, Lypd6, Lyplal1, Lyst,
Lzic, Macc1, Macrod2, Mad2l1bp, Maea, Maf, Magea4, Magea5, Mall, Maml1, Manba, Map1a, Map2k4, Map3k21, Map3k3, Map4k4, Map4k5, Map7d1, Map9, Mapk1, Mapk11, Mapk3, Mapk9, Mapkapk3, Mapre2,
Marchf2, Marchf3, Marchf5, Marf1, Mast4, Matn3, Mbd2, Mbnl1, Mbnl2, Mcf2, Mcoln3, Mcph1, Mctp2, Mcts1, Mdfic, Mdga1, Mecr, Med13, Med15, Med21, Med22, Megf9, Mep1a, Met, Mettl8,
Mex3b, Mex3c, Mfap3, MFSD4B, Mgat3, Mical3, Micu3, Mief1, Mier3, Miga1, Mims1, Misp, Mitf, Mkln1, Mknk1, Mllt10, Mlxipl, Mmp13, Mmp3, Mms22l, Moap1, Mob1b, Mob3b, Mob4, Mpped2,
Mpv17, Mras, Mrfap1, MRFAP1L1, Mrm2, Mrps7, Mrto4, MS4A6A, Msl3, Msra, Msto1, Mtcl3, Mtf1, Mtf2, Mtpn, Mtus1, Mtus2, Muc13, Muc20, Mxd4, Myb, Mybl1, Mycl, Myef2, MYEOV,
Mylk, Mylk2, Mylk4, Mynn, Myo16, Myo3b, Myo5a, Myo5b, Mypn, Naa60, Naaa, Nadk, Nagpa, Nalcn, Nanos1, Nap1l1, Nap1l5, Nasp, Nav1, Nbea, Ncam1, Ncapg, Ncaph2, Nckap5, Ncoa7,
Ndrg1, Ndst1, Ndufa9, Nebl, Nefl, Negr1, Nek6, Nelfa, Nemp2, Neo1, Neto1, Nf1, Nfatc3, Nfu1, Nfyc, Nhsl1, Nid2, Nipsnap2, Nkap, Nlrx1, Nmu, Noazfp, Nol4, Nox4, Npnt,
Nr2c1, Nr2c2, Nr2e1, Nr4a3, Nras, Nrip1, Nrip3, Nrk, Nrn1, Nrp1, Nsd2, Ntrk3, Nuak1, Nudcd3, Nudt16, Nudt21, Nudt4, Nufip2, Nxpe3, Olfm4, Olr1, Opalin, Oprk1, OR2S2, Or51e1,
Or9q1, Osbpl3, Osbpl5, Otub2, Otud3, Otud4, Otud5, Oxsr1, P2rx6, Pacsin2, Pafah1b2, Paip2b, Pak2, Pakap, Palld, Pals1, Pank1, Pard3b, Pate1, Patl1, Pcdh12, Pcdh15, Pcdh19, Pcdh20, Pcdh7,
Pcdh9, Pcgf3, Pcsk1, Pcsk5, Pcsk9, Pcyt1b, Pde3b, Pde4dip, Pde6g, Pde7b, Pdgfra, Pdgfrb, Pdk3, Pdlim5, Pdp1, Pds5a, Pdzd2, Peak1, Peg10, Pgap6, Pgp, Pgpep1l, Pgr, Phf14, Phf20,
Phf24, Phf5a, Phf8, Phip, Phlda1, Phospho1, Phykpl, Pi4k2a, PIH1D3, Pimreg, Pin4, Pitx2, Pkia, Pla2g15, Pla2g5, Pla2r1, Plaat5, Plag1, Plagl2, Plcb4, Plekha2, Plekha6, Plekhb2, Plekhf2, Plekhg7-ps1,
Plekhh1, Plpp3, Pls1, Plxna4, Pmm1, Pnma5, Pnma8b, Poc5, Podxl, Pofut4, Polb, Polr1f, Polr2l, Polr3f, Polr3h, Pomt2, Pou2af1, Pou2f2, Ppara, Ppfia1, Ppfia3, Ppil2, Ppm1h, Ppm1k, Ppp1r15b,
Ppp1r16b, Ppp1r17, Ppp2ca, Ppp2r2a, Ppp2r2c, Ppp2r5e, Ppp3r1, Ppp4r4, Ppp6c, PQLC2L, Prdm1, Prdm16, Mbp, Prkaa2, Prkar2b, Prkcb, Prkce, Prkg1, Prkra, Prmt8, Prnd, Prnp, Prpf38a, Prps1, Prr27,
Prrx2, Prxl2c, Psd2, Psd3, Pskh1, Psmb11, Psmd2, Ptar1, Ptcd1, Ptch1, Ptchd1, Pten, Ptgdr, Ptgis, Ptgr3, Ptgs1, Ptp4a1, Ptpa, Ptpn14, Ptpn22, Ptpn3, Ptpn9, Ptprb, Ptprc, Ptprd,
Pwwp2a, Pwwp2b, Pxmp4, Pygo2, R3hcc1, R3hdm1, Rab11a, Rab11fip3, Rab12, Rab15, Rab37, Rab39b, Rab40b, Rab5b, Rab6a, Rabgap1, Rad21, Rad51ap1, Rad51d, Rala, Ralgps1, Rap1gap2, Rapgef6, Raph1, Rasa1,
Rasal2, Rasgrp3, Rassf10, Rassf7, Rb1, Rbak, Rbm11, Rbm14, Rbm17, Rbm20, Rbm24, Rbm33, Rbm4, Rbms3, Rc3h1, Dsc1, Rchy1, Rdh13, Reep3, Reps2, Rere, Ret, Retsat, Rfx6, Rgmb,
Rgs14, Rgs9bp, Rhbdf2, Rhbdl3, Rhebl1, Rhobtb2, Rhoq, Rhou, Riok3, Cck, Ripk4, Rmnd5a, Rmp64, Rnase9, Rnd3, Rnf111, Rnf13, Rnf169, Rnf4, Robo2, Rora, Rorc, Rpia, Rprd1b, Rps19bp1,
Rps27l, Rps6ka5, Rps6kc1, Rptor, Rrh, Rrp8, Rsbn1, Rsu1, Rtl3, Rtl9, Rufy2, S1pr3, Sacm1l, Sall3, Sall4, Samd4, Samd5, Samd8, Saraf, Sart3, Satb1, Satb2, Saxo6, Sbno1, Scaf8,
Scaper, Cd36, Scd1, Scml1, Scml2, Scn2a, Scrn1, Scyl3, Sdccag8, Sec24a, Sec24c, Sec61a1, Sec61a2, Selenoi, Sema3d, Sema4c, Sema4f, Sema5a, Senp2, Senp5, Sla, Sepsecs, Septin11, Septin2, Serpina7, Serpind1,
Setd2, Wbp4, Sf3a3, Sfmbt2, Sft2d3, Sfxn1, Sgcd, Sgk1, Sgpl1, Sgtb, Sh2d7, Sh3glb1, Sh3pxd2a, Sh3rf3, Sh3tc2, Shc3, Shc4, Shisa2, Shisa6, Shisa7, Shprh, Shroom3, Shroom4, Sigmar1, Sik1,
Sim1, Six4, Skap2, Slain2, Slamf7, Slc10a7, Slc13a5, Slc16a10, Slc16a14, Slc16a4, Slc17a4, Slc1a2, Slc20a1, Slc23a1, Slc24a1, Slc25a12, Slc25a14, Slc25a21, Slc25a30, Slc25a40, Slc25a42, Slc25a46, Slc26a2, Slc26a7, Slc2a3,
Slc30a10, Slc30a7, Slc31a1, Slc35b4, Slc35e2, SLC35E2B, Slc36a4, Slc39a10, Slc39a8, Slc41a2, Slc44a5, Slc4a7, Slc4a8, Slc5a3, Slc6a15, Slc6a17, Slc7a11, Slc7a2, Slc7a6, Slc9a2, Slc9a6, Slc9b1, SLC9C2, Slco3a1, Slco4c1,
Slco5a1, Slfn5, Slitrk4, Slx4, Smad2, Smad4, Smad9, Smc1a, Smim3, Smyd2, Snap25, Snrnp25, Sntb1, Snx24, Socs5, Socs6, Son, Sorbs2, Sorcs1, Sort1, Sox1, Sox18, Spag16, Spag9, Spast,
Spata13, Specc1, Speg, Sphk1, Spice1, Spink4, Spire1, Spock2, Spon1, Spop, Spry2, Spry3, Spry4, Sptbn1, Sptlc1, Sptlc2, Srd5a2, Srebf1, Srek1, Srek1ip1, Srf, Srgap2, Srgap3, Sri, Srprb,
Srrm4, Srsf10, Srsf6, Ssh1, Ssr1, Sstr1, St3gal1, St6gal2, Stag3, Stard4, Steap2, Stim1, Stk11, Stk33, Stk38l, Stk4, Stum, Stx17, Stxbp5, Styx, Sun1, Supt4a, Surf1, Suz12, Syap1,
Syk, Syncrip, Synj2bp, Sys1, Syt11, Syt16, Sytl5, Tab3, Tac1, Tacr1, Taf5l, Taok1, Taok2, Tarbp1, Tardbp, Tbc1d10c, Tbc1d14, Tbrg1, Tcea1, Tcf12, Tcf19, Tcf20, TCP10L2, Tead1, Tef,
Tenm1, Tet3, Tex22, Tex261, Tfdp2, Tfec, Tfrc, Tgfbi, Tgoln2, Thap3, Thra, Thsd7a, Thsd7b, Thumpd1, Ticrr, Tigd2, Timp4, Tinag, Tiparp, Tjp2, Tle4, Tll1, Tlr4, Tlr8, Tm9sf3,
Tmcc3, Tmco1, Tmem132b, Tmem132e, Tmem143, TMEM14B, Tmem14c, Tmem168, Tmem186, TMEM189-UBE2V1, Tmem19, Tmem198, Tmem215, Tmem225, Tmem229a, Tmem229b, Tmem245, Tmem25, Tmem33, Tmem52, Tmem74, Tmem79, Tmem86a, Tmem8b, Tmprss11f,
Tmprss13, TMSB15B, Tmtc1, Tmtc2, Tmx1, Tnfrsf4, Tnfsf13b, Tnfsf9, Tnrc18, Tor1aip2, Tor1b, TP63, TPD52L3, Traf3, Traf4, Trak2, Tram1l1, Trdmt1, Trem1, Trib1, Trim15, Trim33, Trim35, Trim44, TRIM73,
TRIM74, Trip13, Trmt9b, Trpc3, Trps1, Trpv3, Tsen15, Tsga10, Tshz2, Tslp, Tspan5, Tspyl4, Ttc17, Ttc33, Ttc39b, Ttc9, Ttpal, Tuft1, Tusc2, Tvp23a, TVP23C-CDRT4, Twsg1, Uaca, Uba2, Uba6,
Ube2d1, Ube2g1, Ube2g2, Ube2k, Ube2q1, Ube2ql1, Ube2v1, Ube2v2, Ube3c, Ubqln2, Ubr4, Ubr7, Ubxn4, Uck2, Uhmk1, Unc45b, Unc5b, Unc5c, Unc5cl, Unc5d, Unc80, Upp2, Usp12, Usp24, Usp27x,
Usp30, Usp31, Usp44, Usp47, Usp6nl, Usp8, Usp9x, Utp25, Vamp2, Vangl2, Vapa, Vapb, Vat1, Vav2, Vav3, Vax1, Vbp1, Vcf1, Vcpip1, Vdr, Veph1, Vezf1, Vgll3, Vip, Vma21,
Vps26a, Vps37a, Vps4b, Vsig1, Vsig10, Vsnl1, Vta1, Vtcn1, Vwc2l, Vwf, Washc4, Wdfy2, Wdfy3, Wdhd1, Wdr20, Wdr72, Wipf3, Wipi2, Wnt2b, Wscd1, Wwc2, Wwp2, Xiap, Xk, Xpnpep3,
Xpo4, Xrn1, Yap1, Ywhag, Zbtb1, Zbtb11, Zbtb2, Zbtb34, Zbtb38, Zbtb41, Zbtb44, Zbtb46, Zc3h13, Zc3h6, Zc3h8, Zcchc24, Zdhhc15, Zdhhc17, Zdhhc3, Zdhhc9, Zeb1, Zer1, Zfp106, Zfp148, Zfp2,
Zfp280d, Zfp3, Zfp346, Zfp36l2, Zfp503, Zfp512, Zfp512b, Zfp516, Zfp518a, Zfp647, Zfp652, Zfp655, Zfp664, Zfp697, Zfp704, Zfp740, Zfp750, Zfp91, Zhx1, Zhx3, Zic4, Zmat3, Zmiz1, ZNF154, ZNF248,
ZNF275, ZNF286A, ZNF286B, ZNF449, ZNF483, ZNF671, ZNF747, Znrf2, Zpld1, Zscan30, ZSCAN31, Zxda, Zyg11b, Zzef1
